Term: pancreatitis
Species: Homo sapiens
Database: DISEASES (Jensen lab), experiments channel; confidence from 1 to 5
Description: A pancreas disease that is characterized by inflammation of the pancreas.
Identifier: DOID:4989
Synonyms: pancreatitides
Parent terms: is a pancreas disease; is a Inflammation
Child terms with annotated genes: acute pancreatitis (16); alcoholic pancreatitis (34)

Genes annotated directly: confidence 1, TIGA (10):
ABCG5, ABCG8, DYNC2LI1, HECTD4, LRPPRC, LRSAM1, NIBAN2, PLEKHH2, PTRH1, STXBP1

Further genes annotated to more specific terms (50):
- MTRNR2L6 (MT-RNR2 like 6 (pseudogene))
- RBM41 (RNA binding motif protein 41)
- CTRC (chymotrypsin C)
- EPHB6 (EPH receptor B6)
- SZT2 (SZT2 subunit of KICSTOR complex)
- MPL (MPL proto-oncogene, thrombopoietin receptor)
- TMEM125 (transmembrane protein 125)
- CASP9 (caspase 9)
- CTRB2 (chymotrypsinogen B2)
- AGMAT (agmatinase (putative))
- RIPPLY1 (ripply transcriptional repressor 1)
- CELA2A (chymotrypsin like elastase 2A)
- TBC1D8B (TBC1 domain family member 8B)
- MED8 (mediator complex subunit 8)
- CELA2B (chymotrypsin like elastase 2B)
- DNAAF6 (dynein axonemal assembly factor 6)
- ELOVL1 (ELOVL fatty acid elongase 1)
- C5orf46 (chromosome 5 open reading frame 46)
- RNF128 (ring finger protein 128)
- PWWP3B (PWWP domain containing 3B)
- SPINK1 (serine peptidase inhibitor Kazal type 1)
- CFDP1 (chromatin remodeling protein CFDP1)
- CTRB1 (chymotrypsinogen B1)
- BCAR1 (BCAR1 scaffold protein, Cas family member)
- TMEM209 (transmembrane protein 209)
- PLEKHM2 (pleckstrin homology and RUN domain containing M2)
- C1orf210 (chromosome 1 open reading frame 210)
- MORC4 (MORC family CW-type zinc finger 4)
- CPA2 (carboxypeptidase A2)
- CPA5 (carboxypeptidase A5)
- TRPV6 (transient receptor potential cation channel subfamily V member 6)
- EBNA1BP2 (EBNA1 binding protein 2)
- ADAMTS18 (ADAM metallopeptidase with thrombospondin type 1 motif 18)
- ZFP1 (ZFP1 zinc finger protein)
- CDC20 (cell division cycle 20)
- DDI2 (DDI proteasomal shuttling factor 2)
- JAKMIP2 (janus kinase and microtubule interacting protein 2)
- DNAJC16 (DnaJ heat shock protein family (Hsp40) member C16)
- SCGB3A2 (secretoglobin family 3A member 2)
- HYI (hydroxypyruvate isomerase (putative))
- EFHD2 (EF-hand domain family member D2)
- NUP62CL (nucleoporin 62 C-terminal like)
- RADX (RPA1 related single stranded DNA binding protein, X-linked)
- CPA4 (carboxypeptidase A4)
- SSMEM1 (serine rich single-pass membrane protein 1)
- CLDN2 (claudin 2)
- PRSS1 (serine protease 1)
- FHAD1 (forkhead associated phosphopeptide binding domain 1)
- PRSS2 (serine protease 2)
- TIE1 (tyrosine kinase with immunoglobulin like and EGF like domains 1)
